Organism: Homo sapiens
Source: miEAA, miRTarBase mature

microRNAs (25):
- hsa-miR-1207-3p
- hsa-miR-2355-5p
- hsa-miR-3152-5p
- hsa-miR-3658
- hsa-miR-3934-5p
- hsa-miR-4258
- hsa-miR-4426
- hsa-miR-4530
- hsa-miR-4647
- hsa-miR-4662b
- hsa-miR-4701-5p
- hsa-miR-4713-5p
- hsa-miR-552-3p
- hsa-miR-629-3p
- hsa-miR-646
- hsa-miR-6778-3p
- hsa-miR-6782-3p
- hsa-miR-6791-3p
- hsa-miR-6807-5p
- hsa-miR-6829-3p
- hsa-miR-6832-3p
- hsa-miR-6836-3p
- hsa-miR-6867-3p
- hsa-miR-7108-3p
- hsa-miR-7856-5p

microRNA set: NLRP12
